Set: DG(22:5(7Z,10Z,13Z,16Z,19Z)/20:3(8Z,11Z,14Z)/0:0)
Species: Homo sapiens
Database: Harmonizome dataset HMDB Metabolites of Enzymes
Link: http://www.hmdb.ca/metabolites/HMDB07749
Set type: metabolite
Association: protein-metabolite associations by manual literature curation
Measurement: association by literature curation

Genes (120):
SNTG1, PLCB3, MOGAT3, PNLIPRP1, PLCG2, AKAP13, PLEKHM3, MOGAT1, CHN2, PLCD3, DGKK, ROCK1, RASGRP2, DGKG, PLPP3, PRKCE, PRKCQ, PNPLA3, PLPP2, STAC, GMIP, PGS1, RACGAP1, ARHGEF28, MYO9A,
PLCE1, CDC42BPG, DGKI, DAGLB, DGAT1, PRKCD, MOGAT2, VAV1, ARHGAP45, CIT, DGKE, DGKZ, CHN1, PRKCI, TRPC7, PRKCA, DGAT2, PNLIP, RASSF5, PLPP1, PNPLA2, ARHGEF2, CDS2, RAPGEF2, DGKQ,
RASGRP4, LIPC, DGKH, PLCH1, STAC2, PLEKHM1, PRKCZ, PRKCH, CDC42BPA, VAV2, PNLIPRP3, PLCD4, PRKD3, TRPC6, PLCG1, STAC3, DAGLA, PRKD1, PLCH2, ARAF, DGKA, PLEKHM1P1, PCYT1A, CDS1, CEL,
KSR2, PLCB2, RASGRP1, LIPG, CHPT1, LPL, SGMS2, ARHGAP29, CDIPT, DGKD, RASSF1, PNPLA4, CDC42BPB, PNLIPRP2, UNC13B, PLCZ1, LIPE, GAL3ST1, PRKD2, DGAT2L6, RAF1, ROCK2, LIPF, RASGRP3, KSR1,
PLCB1, VAV3, TNS2, BRAF, SGMS1, PRKCG, MYO9B, AWAT1, PDZD8, TRPC3, PLCB4, PITPNM1, UNC13C, AWAT2, PRKCB, DGKB, AGK, UNC13A, PLCD1, DEF8
